Gene set: Trigeminal Neuralgia
Species: Homo sapiens
Database: Enrichr library DisGeNET
Set type: genes associated with a disease
Resource: https://www.disgenet.org

Genes (32):
- AIF1 (allograft inflammatory factor 1)
- BRCA1 (BRCA1 DNA repair associated)
- CALCA (calcitonin related polypeptide alpha)
- CD24 (CD24 molecule)
- CLU (clusterin)
- CTNNB1 (catenin beta 1)
- EGFR (epidermal growth factor receptor)
- ERBB2 (erb-b2 receptor tyrosine kinase 2)
- ESR1 (estrogen receptor 1)
- FGF2 (fibroblast growth factor 2)
- FOS (Fos proto-oncogene, AP-1 transcription factor subunit)
- GATM (glycine amidinotransferase)
- GFAP (glial fibrillary acidic protein)
- GRIN1 (glutamate ionotropic receptor NMDA type subunit 1)
- HSPA5 (heat shock protein family A (Hsp70) member 5)
- IL1B (interleukin 1 beta)
- JAG1 (jagged canonical Notch ligand 1)
- KRT14 (keratin 14)
- MAPK1 (mitogen-activated protein kinase 1)
- MAPK3 (mitogen-activated protein kinase 3)
- MAPK8 (mitogen-activated protein kinase 8)
- MAPK9 (mitogen-activated protein kinase 9)
- MIR375 (microRNA 375)
- PARP1 (poly(ADP-ribose) polymerase 1)
- PRKCG (protein kinase C gamma)
- SERPINE1 (serpin family E member 1)
- SLC6A4 (solute carrier family 6 member 4)
- STAT3 (signal transducer and activator of transcription 3)
- TAFAZZIN (tafazzin, phospholipid-lysophospholipid transacylase)
- TNF (tumor necrosis factor)
- TP53BP1 (tumor protein p53 binding protein 1)
- VGLL1 (vestigial like family member 1)
